SM2R.aaa
Caenorhabditis elegans, Alliance of Genome Resources curated wild-type expression

Diagonal tail muscle cell of pedigree SM2R.aaa.

Identifier: WBbt:0007326
Parent terms: is a post-embryonic cell; is a diagonal muscle right

Genes expressed here (1):
- dig-1 (Mesocentin): (Nematoda Life Stage, in situ reporter) PMID:16887823
